# regulation of cell growth by extracellular stimulus

Organism: Canis lupus familiaris
Source: Gene Ontology annotations
Aspect: biological process
Evidence codes: IEA electronic annotation

Any process in which external signals modulate the frequency, rate or extent of cell growth, the irreversible increase in size of a cell over time.

Genes annotated directly (1):
- KIF26A (kinesin family member 26A): involved in, IEA

Identifier: GO:0001560
Synonyms: interpretation of external signals that regulate cell growth; regulation of cell growth by detection of exogenous stimulus; regulation of cell growth by sensing of exogenous stimulus; regulation of growth by exogenous signal; regulation of growth by exogenous stimuli; regulation of growth by exogenous stimulus
Parent terms: is a regulation of cell growth; part of cellular response to stimulus
